# abnormal platelet count

Organism: Homo sapiens
Source: Harmonizome dataset HPO Gene-Disease Associations
Set type: phenotype
Association: gene-phenotype associations by mapping disease genes to disease phenotypes
Measurement: association by data aggregation

Abnormal number of platelets per volume of blood. In a healthy adult, a normal platelet count is between 150,000 and 450,000 per microliter of blood. (Human Phenotype Ontology, HP_0011873)

Genes (171):
ABCD4, ACAD9, ACP5, ACTN1, ADA, ADA2, ADAMTS13, AGK, ANKRD11, ANKRD26, AP3B1, APOE, ARHGAP31, ARVCF, ATRX, BRCA2, BRIP1, BTK, CA2, CALR, CASP10, CD19, CD36, CD40LG, CD81,
COL4A5, COMT, CR2, CTC1, CYCS, DCLRE1C, DGKE, DGUOK, DHFR, DKC1, DOCK6, ELANE, EOGT, ERCC4, ERCC6L2, ESCO2, FANCA, FANCB, FANCC, FANCD2, FANCE, FANCF, FANCG, FANCI, FANCL,
FANCM, FARS2, FAS, FASLG, FCGR2C, FLNA, FOXP3, G6PC3, GALC, GATA1, GATA2, GBA1, GFI1B, GP1BA, GP1BB, GP9, HIRA, HLA-B, HLCS, HOXA11, HPS5, ICOS, IFIH1, ITGA2, ITGB3,
ITK, IVD, JAK2, KMT2D, LBR, LIG4, LMBRD1, LRBA, LYST, MASTL, MMAA, MMAB, MMACHC, MMUT, MPL, MS4A1, MVK, MYH9, NBEAL2, NBN, NFKB2, NHEJ1, NHP2, NIPBL, NOP10,
NOTCH1, NSUN2, OCLN, OCRL, PALB2, PCCA, PCCB, PDGFB, PDGFRB, PEPD, PHGDH, PLAU, PMM2, PNP, PRF1, PRKCD, PSAP, PTPN11, RAD51C, RAG1, RAG2, RBM8A, RBPJ, RNASEH2A, RNASEH2C,
RPS19, RPSA, RTEL1, RUNX1, SALL4, SARS2, SBDS, SC5D, SCARB2, SH2B3, SH2D1A, SKIC3, SLC19A2, SLC20A2, SLC35A1, SLC46A1, SLC7A7, SLX4, SMARCAL1, SNX10, STIM1, STING1, STT3B, STX11, TBX1,
TBXAS1, TCN2, TERC, TERT, THPO, TINF2, TMEM165, TNFRSF13B, TNFRSF13C, TNFSF11, TNFSF12, TREX1, UFD1, UROS, USB1, VPS45, VWF, WAS, WFS1, WIPF1, WRAP53

Link: http://compbio.charite.de/hpoweb/showterm?id=HP:0011873
